microRNA set: CUAUAUA
Species: Mus musculus
Database: miEAA, miRBase Seed family mature

microRNAs (1):
mmu-miR-190a-3p
